autosomal recessive spinocerebellar ataxia 34
Xenopus tropicalis, Alliance of Genome Resources disease annotations

An autosomal recessive cerebellar ataxia that has material basis in homozygous mutation in the CA8 gene on chromosome 8q12.1.

Identifier: DOID:0070558
Synonyms: CAMRQ3; CAMRQ syndrome 3; cerebellar ataxia and mental retardation with or without quadrupedal locomotion 3; cerebellar ataxia, impaired intellectual development, and dysequilibrium syndrome 3; CEREBELLAR ATAXIA, INTELLECTUAL DISABILITY, AND DYSEQUILIBRIUM SYNDROME 3; cerebellar ataxia, mental retardation, and disequilibrium syndrome 3
Parent terms: is a autosomal recessive cerebellar ataxia; is a cerebellar ataxia, impaired intellectual development, and dysequilibrium syndrome
Evidence codes: IEA electronic annotation

Associated genes (1):
- ca8 (carbonic anhydrase VIII): implicated via orthology, IEA based on CA8 (Hsa), Ca8 (Mmu)
